Organism: Rattus norvegicus
Source: Rat Genome Database disease ontology annotations
Evidence codes: ISO sequence orthology; ISS sequence or structural similarity

Genes annotated directly (4):
- Ptpn11 (protein tyrosine phosphatase, non-receptor type 11): ISO from ClinVar PMID:11704759
- Kras (KRAS proto-oncogene, GTPase): ISO from CTD; ISO from OMIM; ISO from ClinVar PMID:10590419; 1 more
- Shoc2 (SHOC2 leucine-rich repeat scaffold protein): ISO from ClinVar PMID:25741868
- Raf1 (Raf-1 proto-oncogene, serine/threonine kinase): ISO from ClinVar PMID:17603482

Disease: Noonan syndrome 3
A Noonan syndrome that has material basis in heterozygous mutation in the KRAS gene.
Identifier: DOID:0060581
Synonyms: NS3
Parent terms: is a autosomal dominant disease; is a Noonan syndrome
